Breast Neoplasms (part 2 of 2)
Homo sapiens, Rat Genome Database disease ontology annotations

Tumors or cancer of the human BREAST.

Identifier: DOID:9008939
Synonyms: breast neoplasm; breast tumor; breast tumors; human mammary neoplasm; human mammary neoplasms
Parent terms: is a breast disease; is a Neoplasms by Site
Child terms with annotated genes: breast benign neoplasm (2); breast cancer (7489); Male Breast Neoplasms (6); Animal Mammary Neoplasms (317); Inflammatory Breast Neoplasms (4); Triple Negative Breast Neoplasms (27)
Further genes annotated only to more specific terms: 7226
Evidence codes: EXP inferred from experiment; IAGP association of genotype and phenotype; IDA direct assay; IEA electronic annotation; IEP expression pattern; IMP mutant phenotype; ISO sequence orthology; TAS traceable author statement

Genes annotated directly, continued:
- LEF1: EXP from CTD PMID:27811057
- LEP: EXP from CTD PMID:21353530
- LEPR: EXP from CTD PMID:21353530
- LGR6: EXP from CTD PMID:18507500
- LIMD2 (LIM domain containing 2): EXP from CTD PMID:18925433
- LINC00671: EXP from CTD PMID:29915430
- LLGL1: EXP from CTD PMID:16298037
- LLGL2: EXP from CTD PMID:28114269
- LOXL2: EXP from CTD PMID:19330836
- LPAR1: EXP from CTD PMID:16298037
- LRRC37A: EXP from CTD PMID:29915430
- LRRC37A2: EXP from CTD PMID:29915430
- LRRC3B: EXP from CTD PMID:29915430
- LRRC56: IAGP from ClinVar PMID:16170316
- LSP1: EXP from CTD PMID:17529967
- MACIR: EXP from CTD PMID:30705370
- MAD1L1 (mitotic arrest deficient 1 like 1): IAGP PMID:11423979
- MAL: EXP from CTD PMID:19208741
- MALAT1: EXP from CTD PMID:29912916
- MAN2C1: EXP from CTD PMID:29915430
- MAP2K4: susceptibility, IAGP PMID:19404734
- MAP2K7: EXP from CTD PMID:21317887
- MAP3K1: EXP from CTD PMID:17529967
- MCPH1: severity, IEP PMID:20632086
- MDM2: EXP from CTD PMID:26229107
- MDM4: EXP from CTD PMID:23535733
- MECOM: EXP from CTD PMID:23770046
- MED12: EXP from CTD PMID:25038752
- MED28: EXP from CTD PMID:21942447
- MEIS1: EXP from CTD PMID:19776672
- METTL6: EXP from CTD PMID:25151356
- MFGE8: EXP from CTD PMID:21127199
- MIF: EXP from CTD PMID:19602265
- MIR101-2: EXP from CTD PMID:24475105
- MIR10A: EXP from CTD PMID:20099276
- MIR10B: EXP from CTD PMID:20099276
- MIR126: EXP from CTD PMID:20099276
- MIR127: EXP from CTD PMID:20099276
- MIR132: EXP from CTD PMID:20099276
- MIR141: EXP from CTD PMID:20099276
- MIR145 (microRNA 145): EXP from CTD PMID:21463514
- MIR146A: EXP from CTD PMID:20099276
- MIR152: EXP from CTD PMID:28544374
- MIR200B: EXP from CTD PMID:19839049
- MIR200C: EXP from CTD PMID:19839049
- MIR205: EXP from CTD PMID:20099276
- MIR206: EXP from CTD PMID:20099276
- MIR214: EXP from CTD PMID:20099276
- MIR221: EXP from CTD PMID:20099276
- MIR222: EXP from CTD PMID:20099276
- MIR24-2: EXP from CTD PMID:21463514
- MIR29A: EXP from CTD PMID:20099276
- MIR301A: EXP from CTD PMID:29763890
- MIR31HG: EXP from CTD PMID:29915430
- MIR342: EXP from CTD PMID:20099276
- MIR345: EXP from CTD PMID:20099276
- MIR429: EXP from CTD PMID:20099276
- MIR489: EXP from CTD PMID:20099276
- MIR506: EXP from CTD PMID:36156333
- MKI67: EXP from CTD PMID:15706428
- MME: EXP from CTD PMID:23063927
- MMP1: EXP from CTD PMID:23548910
- MMP13: disease progression, IEP PMID:18373849
- MMP14: EXP from CTD PMID:24014025
- MMP2 (matrix metallopeptidase 2): EXP from CTD PMID:18398872; IAGP PMID:17851253; IEP PMID:17642161 | disease progression, IEP PMID:15538048; IEP PMID:16949931
- MMP3 (matrix metallopeptidase 3): EXP from CTD PMID:16298037
- MMP9 (matrix metallopeptidase 9): EXP from CTD PMID:19617202; IAGP PMID:23570558; IMP PMID:21159820 | disease progression, IEP PMID:15538048; IEP PMID:18172859; IEP PMID:21151179
- MNX1-AS1: EXP from CTD PMID:28114269
- MRPL13: EXP from CTD PMID:21466612
- MRPL19: EXP from CTD PMID:21466612
- MRPL9: EXP from CTD PMID:21466612
- MRPS22: EXP from CTD PMID:21466612
- MRPS23: EXP from CTD PMID:25151356
- MRPS28 (mitochondrial ribosomal protein S28): EXP from CTD PMID:21466612
- MRPS7: EXP from CTD PMID:21466612
- MSH6: IAGP from ClinVar PMID:25741868
- MST1: EXP from CTD PMID:28114269
- MT3: EXP from CTD PMID:21170156
- MTDH: EXP from CTD PMID:19111877
- MTHFR: EXP from CTD PMID:16777985
- MTOR: EXP from CTD PMID:30705370
- MTR: EXP from CTD PMID:17595805
- MYC: ISO PMID:20820192 | treatment, ISO PMID:22439659
- MYH9: EXP from CTD PMID:28650484
- NAT2 (N-acetyltransferase 2): EXP from CTD PMID:19692670
- NCOA1: EXP from CTD PMID:20332317
- NCOA2: EXP from CTD PMID:20332317
- NCOA3: EXP from CTD PMID:20332317
- NCOR1 (nuclear receptor corepressor 1): EXP from CTD PMID:19781322
- NDRG1: EXP from CTD PMID:15341671
- NDUFS3: EXP from CTD PMID:21466612
- NECTIN2: EXP from CTD PMID:23758976
- NFE2L2: EXP from CTD PMID:32621833
- NFKBIA: EXP from CTD PMID:16298037
- NISCH: EXP from CTD PMID:29912916
- NMBR: EXP from CTD PMID:24349381
- NOP9: EXP from CTD PMID:18507500
- NORAD: EXP from CTD PMID:26942882
- NOS2: EXP from CTD PMID:15631943
- NOS3: EXP from CTD PMID:15375496
- NOTCH1: EXP from CTD PMID:21036696
- NOTCH2: EXP from CTD PMID:21036696
- NOTCH3: EXP from CTD PMID:21036696
- NOTCH4: EXP from CTD PMID:21036696
- NQO1: EXP from CTD PMID:18511948
- NR2F1 (nuclear receptor subfamily 2 group F member 1): EXP from CTD PMID:11850205
- NR2F6: EXP from CTD PMID:11850205
- NRCAM: EXP from CTD PMID:18507500
- NRG1: EXP from CTD PMID:19617202
- NRIP1: EXP from CTD PMID:22267197
- NSD2: EXP from CTD PMID:24874954
- NSUN6: EXP from CTD PMID:28114269
- NUDT17: EXP from CTD PMID:29915430
- NUDT2: EXP from CTD PMID:20533549
- OCLN: EXP from CTD PMID:17459053
- OGT: severity, ISO PMID:24214978
- PABPC1 (poly(A) binding protein cytoplasmic 1): EXP from CTD PMID:21466612
- PAEP: EXP from CTD PMID:22296396
- PAK1: EXP from CTD PMID:20179234
- PAK2: IDA PMID:22886747
- PALB2: EXP from CTD PMID:28825726; IAGP from ClinVar PMID:17200668; IAGP from ClinVar PMID:24448499
- PARP1: EXP from CTD PMID:20941507
- PCBP1: EXP from CTD PMID:35639300
- PCDHGB6: EXP from CTD PMID:15818620
- PCNA: disease progression, IEP PMID:8098267
- PDE2A: EXP from CTD PMID:12972520
- PDGFA: EXP from CTD PMID:16298037
- PDGFRB (platelet derived growth factor receptor beta): ISO PMID:17050049
- PDPK1: EXP from CTD PMID:24739482
- PDZK1: EXP from CTD PMID:25751625
- PECAM1: ISO PMID:21890879
- PER3: EXP from CTD PMID:20625127
- PGR: EXP from CTD PMID:19436038
- PHGDH: EXP from CTD PMID:21804546
- PIK3CA: EXP from CTD PMID:19196980; IAGP from ClinVar PMID:15016963; IAGP from ClinVar PMID:17376864; 4 more
- PIK3R1: ISO PMID:17699716
- PIM1: EXP from CTD PMID:16298037
- PIN1 (peptidylprolyl cis/trans isomerase, NIMA-interacting 1): EXP from CTD PMID:19671742
- PKD1: IAGP from ClinVar PMID:25741868
- PLA2G4A (phospholipase A2 group IVA): EXP from CTD PMID:21119660
- PLAAT3 (phospholipase A and acyltransferase 3): ISO PMID:9049257
- PLEKHD1 (pleckstrin homology and coiled-coil domain containing D1): EXP from CTD PMID:29915430
- PMS2: IAGP from ClinVar PMID:25741868
- PPARGC1B: EXP from CTD PMID:20961995
- PPP1R12B: EXP from CTD PMID:28650484
- PRC1: EXP from CTD PMID:25038754
- PRKCA: IEP PMID:15454252; IEP PMID:17965220; IMP PMID:9474241
- PRSS46P: ISO from CTD PMID:29915430
- PTEN: EXP from CTD PMID:18066063; IAGP from ClinVar PMID:21194675; TAS PMID:16847462
- PTGES: IEP PMID:16353170
- PTGS1: EXP from CTD PMID:18488158
- PTGS2: EXP from CTD PMID:16127422; IEP PMID:14605950; IEP PMID:18612134 | susceptibility, IEP PMID:18334709
- PTHLH (parathyroid hormone like hormone): EXP from CTD PMID:22267197
- PTK2: IAGP PMID:16457699; IEP PMID:16136050
- PTPRD: EXP from CTD PMID:18507500
- RAD50: IAGP PMID:16474176 | treatment, IMP PMID:11373271
- RAD51B: EXP from CTD PMID:19330030
- RAD51C (RAD51 paralog C): EXP from CTD PMID:20400964
- RAF1: EXP from CTD PMID:12432273
- RALYL: EXP from CTD PMID:21466612
- RARA: EXP from CTD PMID:26437033
- RARB: EXP from CTD PMID:16255778
- RASSF1 (Ras association domain family member 1): TAS PMID:12222680; TAS PMID:17325427
- RB1: EXP from CTD PMID:14672398; IAGP PMID:11108660 | disease progression, IEP PMID:1567185
- RB1CC1 (RB1 inducible coiled-coil 1): EXP from CTD PMID:21466612
- RBM3: EXP from CTD PMID:19734850
- RBP4: EXP from CTD PMID:35191604
- RCCD1: EXP from CTD PMID:29915430
- RECQL: EXP from CTD PMID:25915596
- RELA: EXP from CTD PMID:20154269; IEP PMID:16728586; IMP PMID:16322341
- REPS2: EXP from CTD PMID:19776672
- RET: IAGP from ClinVar PMID:10646792
- RGS2: EXP from CTD PMID:16298037
- RIBC2: EXP from CTD PMID:21466612
- RIC8A: EXP from CTD PMID:29915430
- RMND1: EXP from CTD PMID:29915430
- RNF115: EXP from CTD PMID:25751625
- RNF182: EXP from CTD PMID:18507500
- ROR1: EXP from CTD PMID:28114269
- RPL23A: EXP from CTD PMID:21466612
- RPL31: EXP from CTD PMID:21466612
- RPLP2 (ribosomal protein lateral stalk subunit P2): EXP from CTD PMID:29915430
- RPS4X: EXP from CTD PMID:21466612
- RPS6: EXP from CTD PMID:20197467
- RPS6KB2: EXP from CTD PMID:20953835
- RPS7: EXP from CTD PMID:21466612
- RPS8: EXP from CTD PMID:21466612
- RRAD: EXP from CTD PMID:17195088
- RSPO3: EXP from CTD PMID:17468756
- RUNX2: EXP from CTD PMID:32198086
- RXRB: EXP from CTD PMID:22322885
- SERPINB2: EXP from CTD PMID:16298037
- SERPINB5: EXP from CTD PMID:16799634
- SETBP1: EXP from CTD PMID:25751625
- SETD2: EXP from CTD PMID:26437033
- SFRP1: EXP from CTD PMID:18283316
- SFRP2: EXP from CTD PMID:18283316
- SFRP5 (secreted frizzled related protein 5): EXP from CTD PMID:18283316
- SHMT1 (serine hydroxymethyltransferase 1): EXP from CTD PMID:17595805
- SIM1: EXP from CTD PMID:15818620
- SIRT1 (sirtuin 1): EXP from CTD PMID:19839049
- SLC10A6: EXP from CTD PMID:30186172
- SLC16A3: EXP from CTD PMID:22313602
- SLC28A1: EXP from CTD PMID:16837820
- SLC2A1: EXP from CTD PMID:20197467
- SLC2A10: EXP from CTD PMID:25151356
- SLC2A2 (solute carrier family 2 member 2): EXP from CTD PMID:19579870
- SLC2A5: EXP from CTD PMID:15449313
- SLC39A6: EXP from CTD PMID:12839489
- SLC5A5 (solute carrier family 5 member 5): EXP from CTD PMID:12489024
- SLCO1B1: EXP from CTD PMID:21457551
- SMAD4: IAGP from ClinVar PMID:10479724
- SNAI1: EXP from CTD PMID:11850205
- SNAI2: EXP from CTD PMID:11850205
- SNCG: EXP from CTD PMID:20595634
- SNX32 (sorting nexin 32): EXP from CTD PMID:29915430
- SOCS1: IDA PMID:15361843
- SOCS2: disease progression, IEP PMID:17651480
- SOD2: EXP from CTD PMID:17965603; IDA PMID:15168344
- SPATA18: EXP from CTD PMID:29915430
- SPP1 (secreted phosphoprotein 1): EXP from CTD PMID:18949741
- SRC (SRC proto-oncogene, non-receptor tyrosine kinase): EXP from CTD PMID:21357651 | disease progression, IDA PMID:19830888
- SREBF2: EXP from CTD PMID:30394316
- ST14 (ST14 transmembrane serine protease matriptase): disease progression, IEP PMID:17163404
- STARD8: EXP from CTD PMID:18507500
- STAT3: EXP from CTD PMID:14975756
- STAT5A: EXP from CTD PMID:15609129; IEP PMID:15609129; IEP PMID:16133357
- STC2: EXP from CTD PMID:18492817
- STMN1: EXP from CTD PMID:17659439
- STXBP4: EXP from CTD PMID:29915430
- SULT1A1 (sulfotransferase family 1A member 1): EXP from CTD PMID:30120701; IAGP PMID:16875543; IDA PMID:16328031 | disease progression, IAGP PMID:15377847 | onset, IAGP PMID:12373301
- SYNE1: EXP from CTD PMID:18507500
- SYNJ2: EXP from CTD PMID:16298037
- TAFA4: EXP from CTD PMID:15818620
- TANK (TRAF family member associated NFKB activator): EXP from CTD PMID:16298037
- TBX3: EXP from CTD PMID:21098263
- TCL1B: EXP from CTD PMID:20228224
- TERT: EXP from CTD PMID:23535731; IEP PMID:14654933 | disease progression, IDA PMID:17974999; IEP PMID:17616810 | susceptibility, IAGP PMID:17848914
- TFAP2A: EXP from CTD PMID:16204029
- TFF1: disease progression, IEP PMID:16267614
- TFPI2: EXP from CTD PMID:16298037
- TFRC: EXP from CTD PMID:16904380
- TGM2: EXP from CTD PMID:19579870
- THBS1 (thrombospondin 1): EXP from CTD PMID:9309585
- THEMIS2: EXP from CTD PMID:19942713
- TIMP2: IEP PMID:17240786; IEP PMID:17642161
- TIMP4: IMP PMID:9190892
- TLE3: EXP from CTD PMID:19075277
- TMEM25: EXP from CTD PMID:19776672
- TNF: EXP from CTD PMID:16298037
- TNFRSF10A: disease progression, IEP PMID:16033835
- TNFSF10: EXP from CTD PMID:18483385
- TNIP1: EXP from CTD PMID:16298037
- TOP2A: EXP from CTD PMID:11583189 | disease progression, IAGP PMID:18465341; IAGP PMID:18702822; IEP PMID:19996222
- TOX3 (TOX high mobility group box family member 3): EXP from CTD PMID:17529967
- TP53: EXP from CTD PMID:15802278; IAGP from ClinVar PMID:10229196; IAGP from ClinVar PMID:10432928; 21 more | susceptibility, IAGP PMID:18230179
- TP53BP1 (tumor protein p53 binding protein 1): EXP from CTD PMID:30705370; ISO PMID:12374701
- TP53BP2: EXP from CTD PMID:28650484
- TP63: ISO from CTD PMID:25739959
- TP73: EXP from CTD PMID:28212736
- TRERF1 (transcriptional regulating factor 1): EXP from CTD PMID:19075277
- TRIM47: EXP from CTD PMID:31981573
- TRMT11: EXP from CTD PMID:30705370
- TUBB3: EXP from CTD PMID:21781528
- TXN: EXP from CTD PMID:30396169
- TYMP: disease progression, IEP PMID:16854285
- TYMS: EXP from CTD PMID:16723031
- UBD: EXP from CTD PMID:29915430
- UBE2C: EXP from CTD PMID:17659439
- UBLCP1: EXP from CTD PMID:29915430
- UMPS: EXP from CTD PMID:19020767
- UPK1B: EXP from CTD PMID:25330770
- VDR: EXP from CTD PMID:16280049; IEA from GAD PMID:15118671
- VEGFA: IEP PMID:19722158; IMP PMID:19567820
- VEGFB: EXP from CTD PMID:23146280
- VEGFC: EXP from CTD PMID:18509974
- VIM: EXP from CTD PMID:21501481
- VPS39: EXP from CTD PMID:21466612
- WNT1: EXP from CTD PMID:37580403
- WNT10B (Wnt family member 10B): EXP from CTD PMID:12437293
- WT1: EXP from CTD PMID:14961577
- WWOX: EXP from CTD PMID:17200365
- WWP1: TAS PMID:17726579
- XRCC1: disease progression, IAGP PMID:17381415 | susceptibility, IAGP PMID:16596326; IAGP PMID:19051060
- XRCC2: EXP from CTD PMID:12023982
- XRCC3: EXP from CTD PMID:12023982; IEA from GAD PMID:15118671
- YAP1 (Yes1 associated transcriptional regulator): EXP from CTD PMID:28114269
- YBX1 (Y-box binding protein 1): EXP from CTD PMID:15703814
- ZC3H11A: EXP from CTD PMID:25038754
- ZEB1: EXP from CTD PMID:19839049
- ZEB2: EXP from CTD PMID:19839049
- ZNF365: EXP from CTD PMID:21278746
- ZNF366: EXP from CTD PMID:20008677; ISO from CTD PMID:21122099
- ZNF404: EXP from CTD PMID:29915430
- ZNF432: EXP from CTD PMID:18507500
- ZNF667-AS1: EXP from CTD PMID:28690657
- ZSWIM5: EXP from CTD PMID:29915430

Genes annotated directly: EXP from CTD (7):
ATM, PPM1D, PHB1, RAD51, SLC67A1, NQO2, RAD54L

Genes annotated directly: IAGP from ClinVar (4):
- AAGAB (alpha and gamma adaptin binding protein)
- IL7R (interleukin 7 receptor)
- IL2 (interleukin 2)
- TGFBR1 (transforming growth factor beta receptor 1)

Shown not to apply (6):
- SULT1A1 : no association, IAGP PMID:16080486; IAGP PMID:16637266
- JUP : no association, IEP PMID:17008277
- AGER : no association, IAGP PMID:22497255
- SHMT1 : no association, IAGP PMID:17311260
- MMP9 : no association, IAGP PMID:20725776
- XRCC1 : no association, IAGP PMID:16963196
